Organism: Homo sapiens
Source: ChEA3 tissue library, endocrine glands
Content: genes co-expressed with the factor in samples of this tissue

Co-expressed genes (300):
RP11-583F2.1 RPSAP4 GPX1 RPS11P7 RP11-389O22.5 RPL23AP35 TYROBP LAT2 RP1-228P16.7 RPL15P20 RP11-3L10.3 RP11-115L11.1 RPL12P25 RP11-481K16.2 RP11-420H19.3 FASLG FMO9P HNRNPA1P22 AC096649.1 RP11-1166P10.7 AC010492.5 PLSCR5 CYTH4 CTD-2015H6.2 AC025750.5
RP11-25H11.1 RP11-390K5.1 RP11-959F10.5 AC008753.3 RP11-829H16.2 AP000687.1 RP11-359H3.1 HNRNPA1P38 RP4-570O12.2 RP11-193E15.4 RPL12P10 USP50 JMJD4 AC093106.4 BANF1P3 SACK1C AC017083.2 IGBP1P1 RPL23AP71 RP11-118H4.1 ACTBP8 ABI3 AP000350.10 AL049794.1 AC009362.2
TUBB8P7 NTAQ1 RPL26P35 RPS27P23 RPL5P10 AC008065.1 CTD-2073O6.1 RP11-435F13.2 NOXRED1 RPL23AP57 AL358852.1 EIF3LP2 RP11-529H20.3 SNX29P1 RHOG LY86 TTC16 LRRC3 HMGXB4 RP11-734J24.1 RPL21P129 TMCO2 RPS11P5 ATXN7L1 ACTG1P14
LIX1L ACTBP14 RPS26P28 ARHGDIG AC007969.5 RSU1P2 AC012501.3 RPS4XP13 ACTG1P20 AC018735.1 MTRNR2L5 TSPAN19 TREM2 ANHX MILR1 SELENOWP1 SLC13A4 ALKBH7 CTD-2124B8.2 STYXL1 MTND2P9 RP11-330H6.5 EEF1A1P24 PABPC1P4 CD53
RP11-23E10.4 RPL12P27 APOC1P1 CTA-351J1.1 ULK2 RP11-114H7.1 BORCS5 AC079250.1 RPS4XP6 RPL36P2 TUBAP2 ANKRD37 LY6G5C FTLP5 BDH1 HTR1D OSGEP RPSAP19 AC005480.1 MYL12BP2 RPS27AP1 AC004813.1 RPSA2 RPSAP47 RP11-175B9.3
RP11-34P1.2 AIMP2 RAD51B RP11-383G10.3 H3P16 FNDC5 C1QC SKINT1L RP11-564A8.4 TWF2 RP11-192H23.4 INSYN1 EEF1A1P19 FSCN3 AC010677.5 YDJC PYHIN1 LYPD5 PTMAP2 FCGRT C21orf58 ACTBP2 TMEM42 C1QB CYP8B1
AC096664.1 PMVK EEF1A1P22 NPAP1P2 GIMAP4 PDE4B RPL34P27 RP11-691N7.6 ALDOAP2 RPL5P17 RP11-234A1.1 AC073333.1 RPL23AP65 MS4A6A CSF2RA LGI1 CPPED1 RPL12P8 RNASE6 RP11-33O4.2 FCER1G HECW1 IFI27L2 CDK10 RP11-12M9.4
RP11-159H3.1 PRMT2 FUT2BP OTOA RP11-7F17.1 SAMD1 RP11-621K7.1 TMEM18 DOK1 RPS26P31 ADAM5 TLR3 RPS3P6 RPL12P1 RP1-72A23.3 SNX10 RPS26P15 WBP2NL HARBI1 RP11-889L3.1 GTF2IP7 EEF1A1P7 UGT2A1 ACTG1P15 MRPL48
UQCC3 LDHBP1 MTND5P10 GIMAP5 RPL39L Z97634.3 DIRAS2 RASL12 PARVG RP11-314A20.1 RP11-665C16.9 TRMT13 ACBD7 ARMH3 RP11-298I3.5 INTS9 CDH7 ACTBP11 CTC-429P9.4 FBXW10 ENOPH1 HCCS EEF1GP2 RPS3AP47 FER1L4
TAS2R4 RPLP0P6 RPL5P9 HAMP GRHPR EEF1A1P9 ZNG1F IDNK BLNK HNRNPA1P4 HLA-DRB3 EIF4EBP1 HSP90AB2P SAG LMNTD1 HNRNPA1P39 MRPL52 NFATC2 AC016739.2 PPCS ACYP1 SPATA32 ALOX5 TIMM9 PPIAL4C
SGMS1 RP11-288H12.3 RPL13P2 ADAMTS16 FTH1P1 TMEM147 TMSB4XP4 PRR3 EEF1A1P11 RP11-343H5.4 RPL10AP6 ACAP1 RP11-57C13.5 TESMIN GCSAML CHP1 CYP3A43 ETFA QTGAL CAMKMT NHEJ1 INTS14 IMPDH1 ALKBH4 FTH1P4
HERC2P4 LZIC CD68 LRRC27 RP11-778D9.4 GALNT16 RPAP3 AL023806.1 PLA2G2D COPS9 NLGN4Y RAB40B MTATP8P1 CD48 CTC-575D19.1 CTCFL GTSF1 CIMIP2A RPL7P6 ENPP6 LAMTOR2 DMC1 NBDY PDCD6 FTH1P8

Transcription factor: SP140L (SP140 like nuclear body protein)
